# breast cancer

Organism: Mus musculus
Source: PTMsigDB
Category: disease-associated sites curated by PhosphoSitePlus

Proteins with sites that go up (11):
- O09000: Y1331 up
- Q9ESY2: S478 up
- Twist1 (twist basic helix-loop-helix transcription factor 1): S42 up; T125 up; PMID 32922123
- Ezr (ezrin): Y478 up; PMID 22397367
- Tmcc3 (transmembrane and coiled coil domains 3): S216 up; PMID 33742122
- Braf (B-Raf proto-oncogene, serine/threonine kinase): S639 up; T636 up; PMID 30659267
- Pcna (proliferating cell nuclear antigen): Y211 up; PMID 34433039
- Fbp1 (fructose bisphosphatase 1): S144 up; PMID 32754266
- Skp2 (S-phase kinase-associated protein 2): S256 up; PMID 30413706
- Snai1 (snail family zinc finger 1): S165 up; PMID 35066576
- Ctnnd1 (catenin delta 1): Y228 up; PMID 26067913
